MP_EMBRYONIC_LETHALITY_BEFORE_IMPLANTATION_COMPLETE_PENETRANCE
Mus musculus, MSigDB 2026.2.Mm, Mammalian Phenotype Ontology

death of all organisms of a given genotype in a population between fertilization and implantation (Mus: E0 to less than E4.5)

Exact source: MP:0011094

Members (190):
A1cf, Aatf, Actr3, Ap1g1, Ap2m1, Ap2s1, Arfgef2, Arpc3, Atp2b1, Atp6v0c, Aurka, B3gnt5, Birc5, Brk1, Capn2, Capn5, Casp8ap2, Ccnk, Ccnt2, Cdc20, Cdc73, Cdca8, Cdh1, Cdk1, Cdk11b,
Cdk8, Cdx2, Chchd3, Chd4, Chek1, Clptm1, Ctnna1, Cttn, Dcaf13, Dctn6, Ddx10, Ddx18, Ddx20, Dhx37, Dmap1, Dnajc17, Dsc3, Dtl, Ebna1bp2, Ect2, Eif3b, Eif5b, Eif6, Emg1, Endog,
Eomes, Ercc2, Esco2, Evx1, Exoc1, Faf1, Fasn, Fbl, Fbxo5, Fen1, G2e3, Ganab, Ggn, Gli3, Gm20517, Gmnn, Gnl3, Hmcn1, Hnrnpl, Hsbp1, Ints1, Isy1, Itgb1, Iws1, Kansl3,
Kit, Klf5, Kmt2a, Kmt5a, Lims1, Ltv1, Mapk8ip1, Mcrs1, Med21, Mmachc, Nasp, Nepro, Nifk, Nop53, Npat, Nup205, Nup214, Odf2, Orc6, Pcid2, Pcna, Pcsk1, Pcyt1a, Pdcd2, Pes1,
Pfn1, Pikfyve, Pla2g3, Plcb3, Plk1, Plrg1, Pnn, Pold2, Polr1a, Polr1b, Polr1d, Polr2b, Polr2j, Pomt2, Pop5, Ppm1b, Prkra, Prpf19, Prpf4b, Psmc3, Psmc4, Puf60, Pum1, Racgap1, Rad51,
Ranbp2, Rbbp4, Rbbp8, Rbm19, Rfx1, Rgs14, Rnf20, Rnpc3, Rpa1, Rps19, Rpsa, Rrm1, Ruvbl1, Sars1, Sbno1, Sec24d, Sf3b1, Sf3b4, Skil, Smarca4, Smn1, Snap23, Snapc2, Snrnp200, Snrnp70,
Spout1, Sptb, Srfbp1, Srsf3, Ssb, Supt6, Taf1a, Taf1c, Taf1d, Taf8, Tead4, Ticrr, Timm23, Tkt, Tmed10, Tmx2, Top1, Topbp1, Tpm3, Trrap, Ttc4, Ttyh1, Tubg1, Tyr, U2af2,
Ubr3, Ubtf, Urb1, Uros, Usp17lc, Usp36, Vcp, Wdr36, Wtip, Xab2, Zfp335, Zfp407, Zfp622, Zfp830, Znhit3
